# DEFB4B

Organism: Homo sapiens
Source: miEAA, miRTarBase mature

microRNAs (2):
- hsa-miR-26b-5p
- hsa-miR-335-5p
